Organism: Mus musculus
Source: Mouse Genome Informatics, Mammalian Phenotype annotations of single-gene genotypes

Genes whose perturbation gives this phenotype (1):
- Hprt1 (hypoxanthine phosphoribosyltransferase 1): Hprt1<b-m3>/Y PMID:7509865; Hprt1<b-m3>/Hprt1<b-m3> PMID:7509865

Phenotype: decreased brain choline acetyltransferase activity
reduced ability of the brain to catalyze the reaction: acetyl-CoA + choline = acetylcholine + CoA
Identifier: MP:0012592
Synonyms: decreased brain acetyl-CoA:choline O-acetyltransferase activity; decreased brain CHOACTase activity; decreased brain choline acetylase activity; reduced brain acetyl-CoA:choline O-acetyltransferase activity; reduced brain CHOACTase activity; reduced brain choline acetylase activity
Parent terms: is a decreased choline O-acetyltransferase activity; is a decreased brain enzyme/coenzyme activity
